Relations of Homo sapiens ERBIN in curated interaction databases, through Pathway Commons

ERBIN interacts with ABCA1 (BioGRID) [PMID 15123239]; ABCC4 (BioGRID) [PMID 15123239]; ABR (BioGRID) [PMID 15123239]; ABTB2 (BioGRID) [PMID 33961781]; ACTN1 (BioGRID) [PMID 15123239]; ACTN2 (BioGRID) [PMID 15123239]; ACVR2A (BioGRID) [PMID 15123239]; ACVR2B (BioGRID) [PMID 15123239]; ADAMTS1 (BioGRID) [PMID 33961781]; AFDN (BioGRID) [PMID 34079125]; AGTR2 (BioGRID) [PMID 15123239]; ANLN (BioGRID) [PMID 31586073]; APC (IntAct/BioGRID) [PMID 15123239, 20936779]; ARF6 (BioGRID) [PMID 35844135]; ARHGAP19 (IntAct/BioGRID) [PMID 28514442]; ARHGEF7 (BioGRID) [PMID 15123239]; ARL13B (BioGRID) [PMID 35844135]; ARL14 (BioGRID) [PMID 35844135]; ARL15 (BioGRID) [PMID 35844135]; ARL4C (BioGRID) [PMID 35844135]; ARVCF (IntAct/BioGRID/HPRD) [PMID 11821434, 15123239, 24550280]; ATG16L1 (BioGRID) [PMID 37689310]; ATP2B1 (BioGRID) [PMID 15123239]; ATP2B2 (BioGRID) [PMID 15123239]; ATP2B4 (BioGRID) [PMID 15123239].
ERBIN interacts with AURKB (BioGRID) [PMID 31586073]; AXL (IntAct/BioGRID) [PMID 35022314, 35384245]; AZU1 (IntAct/BioGRID) [PMID 26186194, 28514442, 33961781]; BANF1 (BioGRID) [PMID 15123239]; BCR (BioGRID) [PMID 15123239]; BTRC (BioGRID) [PMID 25900982, 26056141]; C11orf52 (BioGRID) [PMID 34079125]; C2CD4B (BioGRID) [PMID 33961781]; CASK (BioGRID) [PMID 15123239]; CAV1 (BioGRID) [PMID 34079125]; CBL (BioGRID) [PMID 25521828]; CCDC106 (BioGRID) [PMID 33961781]; CCDC6 (BioGRID) [PMID 32062451]; CDC42 (BioGRID) [PMID 31871319]; CDH1 (IntAct/BioGRID/HPRD) [PMID 11821434, 25468996, 34591612]; CDH2 (HPRD) [PMID 11821434]; CERKL (IntAct/BioGRID) [PMID 28514442]; CFTR (IntAct/BioGRID) [PMID 17110338, 31324722, 36012204]; CHMP4B (BioGRID) [PMID 31586073]; CHUK (BioGRID) [PMID 22547678]; CLDN4 (BioGRID) [PMID 36237976]; CLTC (IntAct/BioGRID) [PMID 26496610]; COPB1 (BioGRID) [PMID 15123239]; CTNNA1 (BioGRID) [PMID 34079125, 37381005]; CTNNB1 (IntAct/BioGRID/HPRD) [PMID 11821434, 12047349, 15123239, 27684187, 34079125].
ERBIN interacts with CTNND1 (BioGRID/HPRD) [PMID 11821434]; CTNND2 (IntAct/HPRD) [PMID 11821434, 24550280]; CTSG (BioGRID) [PMID 15123239]; CTSK (IntAct/BioGRID) [PMID 26186194, 28514442, 33961781]; CUL3 (BioGRID) [PMID 25011449, 35563538]; CUL4B (BioGRID) [PMID 28225217]; CXADR (BioGRID) [PMID 34079125]; DBN1 (IntAct/BioGRID) [PMID 26496610]; DDX39B (BioGRID) [PMID 27684187]; DLG4 (HPRD) [PMID 11279080]; DNAJC5 (BioGRID) [PMID 33957083]; DST (BioGRID) [PMID 11375975]; DTX2 (BioGRID) [PMID 35198878]; DYRK2 (IntAct) [PMID 32707033]; EBAG9 (BioGRID) [PMID 34079125]; ECT2 (BioGRID) [PMID 31586073]; EGFR (IntAct/BioGRID) [PMID 35384245]; EGLN3 (BioGRID) [PMID 26972000]; EPB41L4A (BioGRID) [PMID 34079125]; EPHA2 (IntAct/BioGRID) [PMID 35384245]; EPHA3 (IntAct/BioGRID) [PMID 35384245]; EPHA4 (IntAct/BioGRID) [PMID 35384245]; EPHA5 (IntAct/BioGRID) [PMID 35384245]; EPHA7 (IntAct/BioGRID) [PMID 35384245]; ERBB2 (BIND/BioGRID) [PMID 10878805, 11278603, 12379659, 12444095, 22564389, 25288731].
ERBIN interacts with ESR1 (IntAct/BioGRID) [PMID 31527615]; ESR2 (BioGRID) [PMID 29509190]; EZR (IntAct/BioGRID) [PMID 29568061, 34079125]; FGFR2 (IntAct/BioGRID) [PMID 35384245]; FGFR4 (IntAct/BioGRID) [PMID 35384245]; FLOT1 (BioGRID) [PMID 34079125]; FOXO3 (BioGRID) [PMID 15123239]; GAS2L2 (IntAct) [PMID 24550280]; GBF1 (BioGRID) [PMID 31519766]; GDF15 (BioGRID) [PMID 33961781]; GJA1 (BioGRID) [PMID 34079125]; GJD3 (BioGRID) [PMID 34079125]; GPR87 (IntAct) [PMID 24550280]; GRIN2B (BioGRID) [PMID 11278603]; GRIN2C (BioGRID) [PMID 11278603, 15123239]; GRP (IntAct) [PMID 31585087]; GSK3A (BioGRID) [PMID 36779422]; GSK3B (IntAct/BioGRID) [PMID 29568061, 36779422]; GTSE1 (IntAct/BioGRID) [PMID 26496610]; GUCY1A2 (BioGRID) [PMID 15123239]; HNF4A (BIND) [PMID 14988562]; HNRNPL (BioGRID) [PMID 28611215]; HOXA5 (BioGRID) [PMID 33961781]; HOXA7 (BioGRID) [PMID 33961781]; HOXA9 (IntAct) [PMID 31585087].
ERBIN interacts with HOXB6 (BioGRID) [PMID 33961781]; HOXB7 (BioGRID) [PMID 33961781]; HOXC4 (IntAct/BioGRID) [PMID 26186194, 28514442, 33961781]; HOXC9 (BioGRID) [PMID 33961781]; HRAS (BioGRID/HPRD) [PMID 12379659, 16301319, 30442766]; HSCB (IntAct/BioGRID) [PMID 28380382]; HSD17B10 (IntAct) [PMID 31585087]; HSP90AA1 (BioGRID) [PMID 25288731]; HSPA1A (BioGRID) [PMID 32687490]; HSPA1B (BioGRID) [PMID 32687490]; HSPA7 (BioGRID) [PMID 32687490]; HULC (BioGRID) [PMID 32572027]; IL17B (BioGRID) [PMID 33961781]; INHBE (BioGRID) [PMID 33961781]; ITGB4 (BioGRID/HPRD) [PMID 11375975]; KCNA4 (BioGRID) [PMID 11278603, 15123239]; KCNA5 (BioGRID) [PMID 15123239]; KCNE3 (BioGRID) [PMID 33961781]; KCNK3 (IntAct) [PMID 36012204]; KIF14 (BioGRID) [PMID 31586073]; KIF20A (BioGRID) [PMID 31586073]; KLF9 (IntAct/BioGRID) [PMID 35140242]; KRAS (BioGRID) [PMID 30442766, 30639242, 34079125]; LAMB1 (BioGRID) [PMID 15123239]; LAMP1 (IntAct/BioGRID) [PMID 29568061].
ERBIN interacts with LCK (BioGRID) [PMID 34079125]; LIMK1 (IntAct/BioGRID) [PMID 26496610]; LMO1 (BioGRID) [PMID 15123239]; LMO2 (BioGRID) [PMID 21988832]; LRRC1 (BioGRID/HPRD) [PMID 11440998]; LTK (IntAct/BioGRID) [PMID 35384245]; LYN (BioGRID) [PMID 34079125]; MAFB (BioGRID) [PMID 33961781]; MAP4 (BioGRID) [PMID 15123239]; MAPK12 (BioGRID) [PMID 15123239]; MARCKS (BioGRID) [PMID 34079125]; MCC (BioGRID) [PMID 15123239]; MED4 (IntAct/BioGRID) [PMID 25281560]; MEF2A (BioGRID) [PMID 15123239]; MPP1 (BioGRID) [PMID 15123239]; MPP2 (BioGRID) [PMID 15123239]; MPP3 (BioGRID) [PMID 15123239]; MUSK (BioGRID) [PMID 20463225]; MYC (IntAct/BioGRID) [PMID 21150319, 29467282, 36424410]; MYO19 (IntAct/BioGRID) [PMID 26496610]; NAA40 (BioGRID) [PMID 33916271]; NOD2 (IntAct/BioGRID/HPRD) [PMID 16203728, 30833792]; NR2E1 (BioGRID) [PMID 15123239]; NRAS (BioGRID) [PMID 30442766]; NTN5 (BioGRID) [PMID 33961781].
ERBIN interacts with NTRK2 (IntAct/BioGRID) [PMID 35384245]; NTRK3 (IntAct/BioGRID) [PMID 35384245]; NUPR1 (BioGRID) [PMID 32780723]; NXPE2 (IntAct) [PMID 24550280]; OBP2A (IntAct/BioGRID) [PMID 28514442, 33961781]; OCLN (BioGRID) [PMID 34079125]; PARD3 (BioGRID) [PMID 34079125]; PCM1 (BioGRID) [PMID 32062451]; PDGFRA (IntAct/BioGRID) [PMID 35384245]; PDX1 (BioGRID) [PMID 33961781]; PDZD2 (BioGRID) [PMID 12370826]; PICK1 (BioGRID) [PMID 11278603]; PKHD1 (BioGRID) [PMID 34079125]; PKP4 (IntAct/BioGRID/HPRD) [PMID 11711544, 11821434, 12047349, 16203728, 24550280]; PLEKHA4 (BioGRID) [PMID 31091453]; PPP1CA (IntAct/BioGRID) [PMID 26186194, 27880917, 28330616, 28514442, 33961781]; PPP1CC (IntAct/BioGRID) [PMID 24366813, 26186194, 27880917, 28330616, 28514442, 30344098 and 1 more]; PPP1R3A (BioGRID) [PMID 24366813]; PRKCI (IntAct/BioGRID) [PMID 31980649]; PTPN11 (IntAct) [PMID 35384245]; PTPRA (BioGRID) [PMID 32062451]; RAB11A (BioGRID) [PMID 37232246]; RAB35 (BioGRID) [PMID 34079125]; RAB5A (BioGRID) [PMID 34079125]; RAC1 (BioGRID) [PMID 31871319].
ERBIN interacts with RAC2 (BioGRID) [PMID 31871319]; RAC3 (BioGRID) [PMID 31871319]; RAD18 (BioGRID) [PMID 27377895]; RAF1 (HPRD) [PMID 16301319]; RBX1 (BioGRID) [PMID 27910872]; RET (BioGRID) [PMID 32062451]; RHBDF2 (BioGRID) [PMID 31177093]; RHOA (BioGRID) [PMID 31871319]; RHOB (BioGRID) [PMID 31871319, 34079125]; RHOC (BioGRID) [PMID 31871319]; RHOD (BioGRID) [PMID 31871319]; RHOF (BioGRID) [PMID 31871319]; RHOG (BioGRID) [PMID 31871319]; RHOH (BioGRID) [PMID 31871319]; RHOJ (BioGRID) [PMID 31871319]; RHOQ (BioGRID) [PMID 31871319]; RHOU (BioGRID) [PMID 31871319]; RICTOR (BioGRID) [PMID 35973513]; RIPK4 (IntAct/BioGRID) [PMID 26972000]; RND1 (BioGRID) [PMID 31871319]; RND2 (BioGRID) [PMID 31871319]; RNF43 (BioGRID) [PMID 34702444]; RNF7 (BioGRID) [PMID 27910872]; ROR1 (IntAct/BioGRID) [PMID 35384245]; RPAP1 (BioGRID) [PMID 17643375].
ERBIN interacts with RPL15 (IntAct) [PMID 31585087]; RPL30 (IntAct) [PMID 31585087]; RPL36 (IntAct) [PMID 31585087]; RPL39 (IntAct) [PMID 31585087]; RPS13 (IntAct) [PMID 31585087]; RPS20 (IntAct) [PMID 31585087]; RPS24 (IntAct) [PMID 31585087]; RPS6KA1 (BioGRID) [PMID 30726710]; SCN4A (BioGRID) [PMID 15123239]; SCRIB (IntAct) [PMID 23853584]; SFN (IntAct/BioGRID) [PMID 36931259]; SHOC2 (IntAct/HPRD) [PMID 16301319]; SLC5A5 (BioGRID) [PMID 15123239]; SLC5A6 (BioGRID) [PMID 15123239]; SLC6A12 (BioGRID) [PMID 15123239]; SMAD1 (BioGRID/HPRD) [PMID 12650946]; SMAD2 (IntAct/BioGRID) [PMID 12650946, 17591701, 18003620, 18729074]; SMAD3 (IntAct/BioGRID/HPRD) [PMID 12650946, 17591701, 18003620, 18729074]; SMAD4 (BioGRID/HPRD) [PMID 12650946]; SMAD7 (BioGRID/HPRD) [PMID 12650946]; STAT3 (BioGRID) [PMID 21988832]; STX4 (BioGRID) [PMID 34079125]; STX6 (BioGRID) [PMID 34079125]; STX7 (BioGRID) [PMID 34079125]; STYK1 (IntAct/BioGRID) [PMID 35384245].
ERBIN interacts with SUGT1 (BioGRID) [PMID 33961781]; TMEM17 (IntAct/BioGRID) [PMID 26638075]; TRIM25 (IntAct) [PMID 23853584]; TRIM41 (IntAct/BioGRID) [PMID 28514442]; TRIM67 (BioGRID) [PMID 36215168]; TRMT2A (IntAct/BioGRID) [PMID 28514442, 33961781]; USP11 (BioGRID) [PMID 36490346]; VIPR2 (BioGRID) [PMID 15123239]; WWP1 (BioGRID) [PMID 31340145]; XPO1 (BioGRID) [PMID 26673895]; XRCC3 (IntAct/BioGRID) [PMID 26496610]; YWHAB (IntAct/BioGRID) [PMID 36931259]; YWHAE (IntAct/BioGRID) [PMID 35271311, 36931259]; YWHAG (IntAct/BioGRID) [PMID 36931259]; YWHAH (IntAct/BioGRID) [PMID 36931259]; YWHAQ (IntAct/BioGRID) [PMID 36931259]; YWHAZ (IntAct/BioGRID) [PMID 35271311, 36931259]; ZBTB18 (IntAct) [PMID 35800763]; ZFPL1 (BioGRID) [PMID 34079125]; ZFYVE9 (IntAct/BioGRID/HPRD) [PMID 15231748]; ZNF264 (IntAct/BioGRID) [PMID 28514442, 33961781]; ZNF408 (IntAct/BioGRID) [PMID 28514442, 33961781]; ZNF414 (IntAct/BioGRID) [PMID 28514442, 33961781]; ZNF444 (BioGRID) [PMID 33961781]; ZNF460 (BioGRID) [PMID 33961781].
ERBIN interacts with ZNF517 (IntAct/BioGRID) [PMID 28514442, 33961781]; ZNF550 (IntAct/BioGRID) [PMID 28514442, 33961781]; ZNF563 (IntAct/BioGRID) [PMID 28514442, 33961781]; ZNF581 (IntAct/BioGRID) [PMID 28514442, 33961781]; ZNF707 (BioGRID) [PMID 33961781]; ZNF764 (IntAct/BioGRID) [PMID 28514442, 33961781]; ZNF785 (IntAct/BioGRID) [PMID 28514442, 33961781]; ZRANB1 (BioGRID) [PMID 35944360]; ZYX (BioGRID) [PMID 34079125].